Dupuytren'S Disease
Homo sapiens, Harmonizome dataset DisGeNET Gene-Disease Associations

disease cluster belonging to disease group other (Genetic Association Database)

Link: https://www.disgenet.org/browser/0/1/0/C4082974
Set type: disease
Association: gene-disease associations curated from genetic association studies
Measurement: genetic association by data aggregation from genome-wide association and other genetic association studies

Genes (57):
PPP1R1A, MKI67, YAP1, AGTR2, PTN, AGTR1, ZFP57, TGFB2, DUXA, KLF6, THY1, TIMP2, AR, MAPK1, AIMP2, ROR2, EPDR1, BCL2, WNT2, CEP295NL, RUNX2, PIP, MB, AHSA1, MMP2,
TGFB1, IGF1R, DHDH, EIF3E, GRAP2, DUOX2, TNC, HFE, CRK, POSTN, MAPK14, MIB1, ROMO1, RNF19A, CTNNB1, POLDIP2, HLA-DRB1, ATM, SLC33A1, ELAVL2, SQSTM1, AGER, DUOX1, SFRP4, TNF,
FN1, MMP14, MMP9, LRRC17, ALDH2, ACTA2, MAPK3
